methylmalonic aciduria and homocystinuria type cblC
Xenopus laevis, Alliance of Genome Resources disease annotations

A methylmalonic acidemia that has material basis in deficiency in synthesis of both AdoCbl and MeCbl (cblC) and is characterized by decreased levels of the coenzymes adenosylcobalamin (AdoCbl) and methylcobalamin (MeCbl), which results in decreased activity of the respective enzymes methylmalonyl-CoA mutase.

Identifier: DOID:0050715
Synonyms: cobalamin C deficiency; COBALAMIN C DISEASE; cobalamin-C methylmalonic acidemia and homocystinuria; MAHCC; methylmalonic acidemia and homocystinuria, cblC type; methylmalonic aciduria and homocystinuria, vitamin B12-responsive
Parent terms: is a vitamin B12 deficiency; is a digenic disease; is a Methylmalonic Aciduria and Homocystinuria
Evidence codes: IEA electronic annotation

Associated genes (3):
- mmachc.L (metabolism of cobalamin associated C L homeolog): implicated via orthology, IEA based on MMACHC (Hsa)
- prdx1.L (peroxiredoxin 1 L homeolog): implicated via orthology, IEA based on PRDX1 (Hsa)
- prdx1.S (peroxiredoxin 1 S homeolog): implicated via orthology, IEA based on PRDX1 (Hsa)
